Organism: Homo sapiens
Source: Enrichr library lncHUB lncRNA Co-Expression
Set type: genes whose expression correlates most with the named gene across public RNA-seq samples
Resource: https://amp.pharm.mssm.edu/lnchub/

Genes (100):
ABL2, ALX1, ANKRD54, ANXA5, AP1S2, ARHGEF11, BIN3, BTN2A2, C10orf90, CA14, CABLES1, CAPN3, CDK2, CEP295NL, CHCHD6, CLCN7, CYTH3, DCT, DNAJB7, EDNRB, ENTHD1, ETV5, EXTL1, FAM167B, FARP2,
FBXO7, FMN1, FOXD3, GJA3, GPR137B, GPR143, GYG2, GYPC, HMCN1, HPS4, HPS5, IGSF11, IRF4, KCNAB2, KRTAP19-1, LZTS1, MAP3K11, MFSD12, MICAL3, MITF, MLANA, MMP17, MOK, MYEF2, MYO10,
NRP2, OR7A5, OR7C1, OSTM1, PACSIN2, PARVB, PAX3, PHACTR1, PIR, PLEKHO2, PLOD3, PLXNC1, PMEL, POLR3G, PPT2, PPT2-EGFL8, PRAME, PRDM7, PRKD3, PSEN2, RDH8, RENBP, RLBP1, ROPN1, ROPN1B,
SDCBP, SH3TC2, SHC4, SLC24A5, SLC45A2, SLC5A4, SNCA, SOX10, SRGAP2, ST3GAL6, TBC1D7, TEKTIP1, TFAP2A, TMEM201, TMEM229B, TRIB2, TRIM51, TRPV2, TYR, UBL3, VAT1, WDFY1, WIPI1, ZFYVE16, ZNF280A

Set: LINC00297
